Set: MAP1A
Species: Homo sapiens
Database: Harmonizome dataset Pathway Commons Protein-Protein Interactions
Description: microtubule-associated protein 1A. This gene encodes a protein that belongs to the microtubule-associated protein family. The proteins of this family are thought to be involved in microtubule assembly, which is an essential step in neurogenesis. The product of this gene is a precursor polypeptide that presumably undergoes proteolytic processing to generate the final MAP1A heavy chain and LC2 light chain. Expression of this gene is almost exclusively in the brain. Studies of the rat microtubule-associated protein 1A gene suggested a role in early events of spinal cord development. [provided by RefSeq, Jul 2008] (NCBI Entrez Gene Database, 4130)
Link: http://www.ncbi.nlm.nih.gov/gene/4130
Set type: interacting protein
Association: protein-protein associations from low-throughput or high-throughput protein-protein interaction data
Measurement: association by data aggregation

Genes (784):
KRT75, TNRC6B, GMDS, DIRAS2, DLG2, ACTBL2, HCFC2, MRPS14, RBBP6, HSPA1L, RPS27L, MYO1D, SQSTM1, HUWE1, DPM1, SSB, SNRPC, HK1, CROCC, NIPSNAP1, RPS20, CSTB, ATP5F1C, RPL13A, CYBA,
POLR3A, GTF3C4, TECR, LRP1B, MOV10, STK3, HNRNPF, RRM1, TFCP2, PRDX3, CNOT4, PAICS, TRABD2A, PFDN2, SEC61A1, NPC1L1, SPATA31H1, TRIM28, GABARAP, DDX3X, SIPA1L3, SHMT1, DNAJC7, ZCCHC8, NSMAF,
H2BC21, PHB1, PADI2, ATG5, HNRNPH3, GAPDH, MUC3A, RAB11FIP5, NCOA5, BEND5, CBFB, ARG1, TUBB2B, PPIP5K2, SRRM2, PCMT1, ERBIN, ELFN1, MATR3, PDHB, SEC11C, PSMA3, RBM3, HOXB5, FUNDC1,
PPA2, NAP1L1, MAGEB10, NPM1, NUCLEOLIN, GOLGA4, ZNF106, ATG7, AHNAK2, RPL38, CACNA1G, UBA1, LTV1, CHTOP, ANAPC1, AIFM1, XRCC6, SRSF9, EP400, SQOR, XKRX, RBFOX2, GRB2, MTRF1, HSP90AB1,
SEC24C, TRRAP, MAT2A, ATP5F1B, RPS21, FAF2, CAD, MYO1B, HNRNPH2, USP36, HSPA7, SLC25A6, IRS4, RUVBL1, S100A9, PPP2R3B, ZNF354B, PLOD2, AHCY, RANBP2, KPNA2, CYP2U1, CLSTN1, UBE2L3, H1-3,
MCM4, RBM15B, HNRNPA3, DAP3, DENND3, EHHADH, RPS14, ILF2, RPL22, C18orf32, PCBP2, SPP1, RASSF1, DDX1, RHOB, RRP1B, DDX17, SMARCC2, EPC1, SRPX, PPA1, CAPZB, DUSP15, SSBP1, DYNLRB1,
FASTKD1, PDLIM4, ACTC1, SACS, CKB, CSTA, OTUD4, HNRNPAB, SRRT, CALD1, CSF1, SNRPD2, KRT6C, GGA2, C4A, KIF20B, CSNK2A2, YBX3, HIRA, ERH, PREX2, PLOD1, SF3B3, JUN, DLD,
IL16, PDCD6IP, AGK, ACTB, CFAP91, ATG16L1, GMPS, ALPK3, DYNC1H1, MUC5AC, HERC2, PHF20, HSPA5, KRT13, SRSF10, RAB3GAP1, RBM14, ZNF740, RPL13, JUP, ADAMTS20, LGALS1, ERP44, HNRNPH1, SYNE1,
MMP2, TMPRSS11A, ETV6, CENPV, DNAJC10, RUNX2, AP2A1, GEMIN5, TIA1, MAPRE2, TBC1D2B, THOC6, HNRNPA1, HNRNPR, NPR1, PRKAG2, RALGAPA1, ZFHX3, BAHCC1, PUF60, NEDD4, IGF2BP1, C1QBP, HNRNPM, SERBP1,
TAF2, CCT8, RPS17, HNRNPA0, FN1, DSG1, ACTA2, IQCB1, DOCK1, IMMT, CCT7, RAB3GAP2, HNRNPD, TUBB1, DHX9, ARID4B, DDX51, TMEM160, FOSL2, ZNF586, MIB1, MIDEAS, PALD1, HSD17B4, EEF1D,
NEK9, PHF6, NXF1, KRT24, POFUT2, FYCO1, RAPGEF4, ACACA, SLC25A13, RAPGEF3, GART, XRN2, PEF1, RPL24, HSPH1, CLINT1, RPL18, HNRNPCL1, TUBB2A, GPI, PDHA2, LUZP1, NUP88, DENND6B, RBM15,
FOXC2, KRT1, SYNCRIP, CCT5, MRGBP, RAG1, CNOT11, RPS16, PLEC, DOK1, AGO2, SNRPE, SAMHD1, ENO1, PSMD2, LLGL1, EXOSC1, ACTG1, SMTN, SSR4, DLG1, TUBB, FERMT3, SAFB2, NONO,
RIMS2, RPL14, PKM, MAX, FZR1, SERPINH1, WDR48, PLA2G4A, TUBA4A, APOBEC3B, H2AZ1, DISC1, MYL12A, HNRNPUL2, SF3A1, TRIM21, SETX, KLHL12, SUCLG2, HNRNPDL, EEF1A2, EWSR1, XYLT1, BUB1, RBM10,
SLC25A3, RPL4, LIMS1, KEAP1, STK4, SRP9, SPTAN1, CCT2, TTN, INSM1, RCBTB1, PML, RPL31, XRCC5, S1PR5, FRMD6, TRA2A, SRSF3, HSP90AB2P, MRPS22, CEP55, HNRNPU, SET, PRKDC, MCTP2,
DGAT2L7P, RPLP2, FOXK2, H2AC4, SH3RF1, LGALS3BP, TARDBP, CALU, A2M, BICRA, XPNPEP3, ACTN1, GFAP, FUS, MAP1LC3B2, TBL2, SUCLG1, KANK2, ZBTB40, ZBTB4, BRD10, RPL12, MAP1LC3A, TUBB3, TIAL1,
GFPT1, SNX19, ZNF676, HSPA4, SDHA, PLS3, RPL3, ALDH3A2, FLNA, TUFM, CYP2C8, RNPS1, SGO2, CLTCL1, SHANK2, DLAT, TRIM41, TGM3, PDS5B, PGK1, ALDH1B1, PRPF6, RPS9, ATG4B, YAE1,
KLF10, RBFA, EXOSC2, AIFM2, GGH, HSPA9, MCF2L2, RPL26L1, CAVIN3, PPP1CC, TUBA1C, GPR158, HTR2A, TRPM1, PHB2, STRBP, CTPS1, LCN12, MCM3, KYAT3, RPL8, AJAP1, KRT14, CEP170, GLO1,
FBXW11, PPIA, BPTF, PSMC1, EEF1A1, KRT9, RASSF5, DAZAP1, TAF15, SLC25A5, MED12L, HSPD1, HNRNPL, USP48, MIF, PDCD6, PRR11, POLG, SRSF2, RPTN, ATG3, FLG2, TNS2, BAG4, CCT4,
SNRPF, KCNH2, CACNB4, TXN, KHSRP, SRSF1, PCNA, TRAP1, PRKCI, MYO18A, HNRNPA2B1, SRSF7, TPR, LOX, ZNF638, ASPH, PRDX2, FLNC, RFX7, RBM39, FLG, CTR9, CLTC, CARM1, KRT10,
CDC42EP1, AHSA1, SNRPB, PRPF39, HADHA, RRP1, ATP1A1, MYH9, SNRNP200, HNRNPC, CDV3, DNAJB12, CALCOCO2, NFIL3, IFT54, HADHB, SDF4, FANCM, HSPB1, KCNMA1, AGPAT1, UACA, GRWD1, CPSF2, MAP3K5,
NRDC, VARS1, GABARAPL2, PITX2, LBX2, SMC6, SLC25A10, PRRC2A, RPLP1, ST6GALNAC6, DYNC1LI1, MCCC2, MFHAS1, CENPE, YAF2, ZNF207, UPF2, ACTA1, KRT27, ZNF541, ABCB1, HOXA10, PSMB5, CIZ1, AGO3,
NME1, CUL9, MATN4, KARS1, RPL5, RBM22, PURA, RUVBL2, SPTBN1, COPB1, ABCA9, PRDX1, ADARB1, NUP214, POP4, CNTN5, DHX15, MSH6, RPS8, PGD, CLEC11A, PLOD3, ADNP, TUBB4B, CCM2L,
TNPO1, RPL23A, UBA52, CLTA, FLNB, SNRPG, MTHFD1, HSPA4L, MAP1LC3B, RBMXL2, ZZEF1, SMARCA5, KRT76, ARFGAP1, MTHFD1L, GSK3B, FASN, TRAK1, MRTFA, NCOR2, DSP, CDK5RAP2, DACT1, ATP5PO, TNFRSF18,
RBM12B, GGA1, WDFY3, MDH2, PRPF8, MYC, MRPL14, H2BC14, GDI1, CTBP1, PRDX6, ARHGEF11, TCP1, HNRNPUL1, FAM91A1, H3-3A, TPP1, EEF2, MAP4, WIPF1, NUDT1, NUDT21, PFN1, DDX47, KRT16,
PDXK, RTCB, SEC23A, KRT77, PRG4, DNAH8, RAD50, NCOR1, PRKAR2A, DHX8, DDX24, SNRPD1, MARS1, EEF1B2, KIF12, F8, RPS3, MTAP, HSPA6, CPSF6, SLC16A1, KIAA0319, SHE, ATP5F1A, ACACB,
ABCA1, P3H1, CFL1, MYCBP2, MAP1S, H1-2, CHAF1B, DLG4, TMA16, NOMO2, SRSF4, KRT78, PRKAR1B, U2AF2, OPHN1, PLEKHH1, FAM117B, CSNK2A1, HSPA1B, ANLN, EPRS1, KCNG3, MAP3K1, TIMM50, AMPD1,
PPP2R1A, PTBP1, EIF5A, DOCK7, UBTF, ZNF326, RPL18A, NAV3, GABRR1, MAP3K7, DDX20, MAP7D1, LRRC47, BRWD1, LUC7L2, CPAP, NIPSNAP2, UQCRFS1, RBMX, EFTUD2, RPS4X, YLPM1, TFG, IQGAP2, TUBB6,
TEX2, QPCTL, SNRPA, UBC, RPLP0, NUP210, NPTX2, CORO1C, RPP30, NEK1, AGO1, FZD10, LGALS7B, KALRN, TPH1, DNAJA2, NAIP, CCT3, CCT6A, TDG, ARID5B, NXF2B, HSP90AA1, EEF1G, USP10,
FRMPD4, RCC2, GSTP1, NUP98, DNAJA1, SAMD9L, TUBA3C, EIF5A2, RPRD2, OAT, ENO2, ZC3H7B, VIM, DDX41, TENM2, PHGDH, ATG4A, BUB3, DIP2B, AHNAK, SFPQ, NFKB1, CSMD2, SEC24B, KMT2A,
PRPF38B, ZC3H18, AP4B1, PABPC1, ABRA, S100A8, TP63, ATM, HACD3, COXFA4, PDIA6, ITGAL, DHX58, ZBTB18, ZNF703, CKAP4, KRT2, IQSEC1, DARS1, DDX5, HSD17B10, RPS2, SBNO2, KRT5, KHDRBS1,
IL1B, RPL7, IGF2BP2, ILF3, ATP6V1D, VCP, RPL6, SNRPD3, KRT71, MAP1B, SAFB, HNRNPK, OBSCN, RPSA, ACTN4, IARS1, RPL11, RPL21, ETV3, HSPA8, H1-1, TMEM131L, ALB, SMYD4, FOXK1,
RPS13, ELAVL1, TNR, MAGI1, RUNX1, CDC26, MAST4, AP1G1, MRPS11
